Organism: Rattus norvegicus
Source: miEAA, miRBase Seed family mature

microRNAs (1):
- rno-miR-218b

microRNA set: AUGGUUA
